BL1683 (BUB1)
Homo sapiens, Harmonizome dataset NURSA Protein Complexes

Set type: protein complex
Association: protein-protein complex associations by identification of protein in complex recovered using IP-MS
Measurement: protein complex by immuno-precipitation followed by mass spectrometry

Genes (310):
WDR82, MAP4, MDC1, YBX1, TOP2A, DDX21, TAF6, RBM4, FASN, RBM15, TLE5, ILF3, EBNA1BP2, TCOF1, CUL4A, TARDBP, TUBA1C, PDCD11, EXOSC7, RPS16, LDHB, RBM39, RPS3, HNRNPH1, DDX3Y,
RPL17P39, EEF1A1, GTF2I, HNRNPD, FNBP4, SCAF4, MKI67, NUP153, TBL3, DDB2, UBA1, CDK11A, TGIF1, SRP14, PPP1CB, SPACA7, EXOSC6, MYBBP1A, H1-10, LRP2, BCAS2, RPL29, SRSF7, RBM28, KIF23,
RFC2, DHX15, SMARCE1, NUCLEOLIN, RPLP1, INTS1, PGK1, SEPTIN2, ELOA, RFC5, EXOSC2, DDX50, ATAD5, U2SURP, TCERG1, RPS7, MIOS, PUF60, EEF2, HNRNPUL1, RPS9, H1-3, BUB3, RPRD2, SMARCA5,
RPS3A, RPS19, HSP90AA1, DDX54, EMID1, RPL7A, TRIM39, RBBP7, LDHA, ACTL6A, PRPF8, TUBA1B, RPL5, DDX17, TOP1, GTPBP4, MAP4K4, RPS2, ARHGEF2, RPS4Y1, LUC7L, HNRNPA3, ALYREF, ALDOA, HSPA1B,
SMARCA4, ILF2, RPL19, DDX52, ZNF638, IGFBP3, SCAF8, MAGED2, HNRNPA1, U2AF1, PHGDH, PCBP1, HSPB1, RRM2, RPL10A, TPI1, HDLBP, PRKDC, HSPA6, RPL12, SLTM, RFC1, GTF3C3, YWHAB, HNRNPF,
DHX30, INTS2, NUDT21, PRRC2C, RFC4, WDR36, RSL1D1, LUC7L2, HP1BP3, DKC1, THRAP3, TCERG1L, RPL13A, DIDO1, SEPTIN9, PRDX6, NOP2, POLDIP3, PRPF19, EIF4A3, RPL11, PRDX2, DDB1, ACTC1, RPL27,
ANXA1, SRPK1, YWHAE, HSPA5, RFC3, RPL7, EEF1A2, HNRNPM, BUB1, TUBB, MTREX, MAD1L1, RPLP2, PHF10, SRRM1, CDC42EP4, H2BC10, SMARCA1, LYAR, RPS8, FABP5, HNRNPA2B1, RPL13, NAT10, HNRNPU,
YWHAZ, EXOSC4, HSPA2, RPL31, DCD, BRIX1, CDK12, PDIA3, RBM25, RPL15, KPNA1, TRMT1L, ARHGAP9, H1-6, HNRNPK, TUBB6, RAVER1, EEF1D, SNRNP40, PLRG1, HRNR, RPLP0, LAS1L, HSPA1L, DHX9,
CNOT1, PRPF40A, TUBB2A, RPL14, CDC5L, EIF6, PPP1CC, TOP2B, ABTB2, GTF3C1, FLYWCH2, DDX5, KAT8, HNRNPR, WDR5, HNRNPC, EFTUD2, SCRIB, TUBB7P, RPL3, RPS6, NUMA1, SF3B1, RPL21, GAPDH,
PTBP1, VIM, UBA52, TUBA3E, BAZ1A, RCN1, EIF4G1, EXOSC8, WTAP, SNRPA1, RPL35A, RPL10, TLE3, RAN, H2AC7, FLNA, RBMX, RUVBL2, RBM14, SFSWAP, SERPINC1, RPS4X, JUNB, ZFR, POLR1E,
HSPA8, JAKMIP2, ACTB, XRN2, RPS15A, PCBP2, EXOSC9, CLIC1, C4B, NPM1, EIF2S1, RPL8, RBMXL1, AHSA1, NOP56, RPL4, NDRG1, HNRNPAB, RIF1, NONO, MATR3, H1-1, TUBB4B, ENO1, ANXA2,
CFAP20, U2AF2, H1-2, PRDX1, AHCY, RPS14, IQGAP1, DSP, HSP90AB1, HNRNPH2, WBP11, RPL9, TUBA4A, ZFC3H1, RPS27A, SCAF11, EEF1G, NOLC1, RPL23, RAB10, RPL18A, FBXO28, KIFC1, SNRNP200, PBRM1,
RPL18, EXOSC10, EXOSC1, FBL, MBD3, NACA, CKAP5, RPL6, RPS18, LMNA
